Compound: BENZPIPERYLON
Species: Homo sapiens
Database: Probes & Drugs

Targets (4):
- LEF: biochemical pActivity 5.4
- CYP3A4 (cytochrome P450 family 3 subfamily A member 4): biochemical pActivity 5.4
- CYP1A2 (cytochrome P450 family 1 subfamily A member 2): biochemical pActivity 5.8
- CYP2D6 (cytochrome P450 family 2 subfamily D member 6 (gene/pseudogene)): biochemical pActivity 5.5
